GO term: mRNA (adenine-N1-)-methyltransferase activity
Species: Mus musculus
Database: Gene Ontology annotations
Description: Catalysis of the reaction: S-adenosyl-L-methionine + adenine in mRNA = S-adenosyl-L-homocysteine + N(1)-methyladenine in mRNA.
Identifier: GO:0061953
Parent terms: is a mRNA methyltransferase activity
Aspect: molecular function
Evidence codes: IEA electronic annotation; ISO sequence orthology; ISS sequence or structural similarity

Genes annotated directly (1):
- Trmt61a (tRNA methyltransferase 61A): enables, ISS; IEA; ISO
